Organism: Drosophila melanogaster
Source: FlyEnrichr library GO Molecular Function 2018
Set type: genes annotated to a Gene Ontology molecular function

Genes (126):
ac, amos, ap, apt, ase, B-H1, B-H2, Blimp-1, br, bs, cad, CG10543, CG10654, CG11247, CG11398, CG12605, CG14655, CG15011, CG1529, CG17803, CG2120, CG3032, CG30431, CG31612, CG3281,
CG3815, CG3847, CG43347, CG43689, CG4424, CG4496, CG4730, CG5245, CG6791, CG6813, CG7786, CG7987, CG8478, ci, cic, Clk, crc, ct, cwo, cyc, da, dati, Dfd, Dif, dl,
dmrt11E, dmrt93B, dmrt99B, dpn, dsx, E(spl)m3-HLH, E(spl)m5-HLH, E(spl)m7-HLH, E(spl)m8-HLH, E(spl)mbeta-HLH, E(spl)mdelta-HLH, E(spl)mgamma-HLH, E2f1, E2f2, EcR, Eip75B, esg, ey, eyg, fkh, foxo, gcm, gsb, gsb-n, gt,
Hey, HHEX, HLH3B, HLH4C, Hr3, Hr38, Hr78, Hr96, hry, indra, kipf, klu, l(1)sc, l(3)73Ah, lmd, Max, mid, Neu2, opa, Pdp1, Phs, Plzf, Pph13, prd, Pur-alpha,
Rbf, Rbf2, repo, retn, rn, ro, salr, sc, Scr, Sidpn, slbo, sna, Sry-beta, Sry-delta, stc, Su(H), sug, TfAP-2, toy, tup, vvl, wor, Xbp1, zf30C, zfh1,
zfh2

Gene set: RNA polymerase II regulatory region DNA binding (GO:0001012)
